Soluble factors
Homo sapiens, Enrichr library Enrichr Users Contributed Lists 2020

Set type: gene lists contributed by users
Resource: https://maayanlab.cloud/Enrichr

Genes (38):
AREG, BID, CA14, CAPG, CCL19, CCL7, CD6, CDSN, CKAP4, CLEC4A, CXCL10, CXCL11, CXCL12, DCTN1, EIF5A, EIF5AL1, ENTPD2, FKBP1B, HGF, IL10, IL6, IL7, ITGB6, KRT19, LIF,
LTA, MAP4K5, NUCB2, PLXDC1, PRDX5, PRKCQ, PRKRA, PTN, PVALB, PXN, SMAD1, STC1, TNFSF11
